# Beta-gamma crystallins (CRYB, CRYG)

Organism: Homo sapiens
Source: HGNC gene groups

In anatomy, a crystallin is a water-soluble structural protein found in the lens and the cornea of the eye accounting for the transparency of the structure. It has also been identified in other places such as the heart, and in aggressive breast cancer tumors. Since it has been shown that lens injury may promote nerve regeneration, crystallin has been an area of neural research. So far, it has been demonstrated that crystallin beta B2 (CRYBB2) may be a neurite -promoting factor. References: PMID:23199295, PMID:26145580, PMID:24835736.

Members (15):
- CRYBB2 (crystallin beta B2)
- CRYGEP (crystallin gamma E, pseudogene)
- CRYBB1 (crystallin beta B1)
- CRYGC (crystallin gamma C)
- CRYGGP (crystallin gamma G, pseudogene)
- CRYBB3 (crystallin beta B3)
- CRYGA (crystallin gamma A)
- CRYGB (crystallin gamma B)
- CRYGFP (crystallin gamma F, pseudogene)
- CRYBA2 (crystallin beta A2)
- CRYGS (crystallin gamma S)
- CRYGD (crystallin gamma D)
- CRYGN (crystallin gamma N)
- CRYBA1 (crystallin beta A1)
- CRYBA4 (crystallin beta A4)

Further genes annotated to more specific terms (3):
CRYBG3 CRYBG1 CRYBG2

Identifier: HGNC group 1359
Child terms with annotated genes: Beta-gamma crystallin domain containing (3)
